beta-Ureidopropionase Deficiency
Homo sapiens, PathWhiz, Enrichment Map gene sets

Identifier: PW000187

Genes (23):
GDA RRM2 CANT1 TK1 AK3 NT5C2 CAD TYMP DCTD NME6 UCKL1 DPYD UPP2 CTPS1 CMPK2 CDA RRM2B TYMS DUT ITPA UPB1 DPYS DHODH
